Organism: Mus musculus
Source: Alliance of Genome Resources curated wild-type expression (part 3 of 10)
Aspect: anatomical structure

Genes expressed here, continued:
- Cnn2: (TS23, RNA in situ) PMID:16602821; (TS28, RNA in situ) PMID:16602821
- Cnnm2: (TS28, RNA in situ) PMID:16602821; (TS23, RNA in situ) PMID:16602821
- Cnot1: (TS22, RNA in situ) PMID:14681479; (TS28, RNA in situ) PMID:16602821; 2 more
- Cnot10: (TS28, western) PMID:21741365
- Cnot2: (TS28, western) PMID:21741365
- Cnot3: (TS28, western) PMID:21741365
- Cnot4: (TS27, RNA in situ) PMID:16033648
- Cnot6: (TS22, RNA in situ) PMID:14681479; (TS28, western) PMID:21741365
- Cnot6l: (TS28, western) PMID:21741365
- Cnot7: (TS28, western) PMID:21741365
- Cnot8: (TS28, western) PMID:21741365
- Cnot9: (TS28, western) PMID:21741365
- Cnp: (TS28, knock-in reporter) PMID:24194600
- Cnppd1: (TS28, knock-in reporter) PMID:24194600
- Cnr1 (cannabinoid receptor 1): (TS22, immunohistochemistry) PMID:18973587; (TS22, immunohistochemistry) PMID:24469251; 8 more
- Cnr2: (TS23, RNA in situ) PMID:16602821; (TS28, RNA in situ) PMID:16602821
- Cntf: (TS22, RNA in situ) PMID:14681479; (TS22, RNA in situ) PMID:17953485
- Cntfr: (TS28, RNA in situ) PMID:16602821; (TS23, RNA in situ) PMID:16602821
- Cntn1: (TS22, RNA in situ) PMID:14681479
- Cntn2: (TS24, immunohistochemistry) PMID:8089271; (TS23, immunohistochemistry) PMID:8089271; 3 more
- Cntn3: (TS26, RNA in situ) PMID:15147765
- Cntn4: (TS28, RNA in situ) PMID:16602821; (TS23, RNA in situ) PMID:16602821
- Cntnap5b: (TS23, RNA in situ) PMID:18949514; (TS28, RNA in situ) PMID:18949514
- Coil: (TS28, western) PMID:28337219; (TS28, immunohistochemistry) PMID:28337219
- Col18a1: (TS28, knock-in reporter) PMID:24194600; (TS22, RNA in situ) PMID:14681479
- Col1a2: (TS28, knock-in reporter) PMID:24194600
- Col20a1: (TS28, RNA in situ) PMID:16602821; (TS23, RNA in situ) PMID:16602821
- Col22a1: (TS28, RNA in situ) PMID:15226823
- Col3a1: (TS28, RNA in situ) PMID:16602821
- Col4a1: (TS22, RNA in situ) PMID:14681479; (TS28, RT-PCR)
- Col4a3 (collagen, type IV, alpha 3): (TS27, RNA in situ) PMID:16033648
- Col6a1: (TS22, RNA in situ) PMID:14681479
- Col9a2: (TS28, RNA in situ) PMID:16602821; (TS23, RNA in situ) PMID:16602821
- Col9a3: (TS28, RNA in situ) PMID:16602821; (TS23, RNA in situ) PMID:16602821
- Colgalt2: (TS28, RNA in situ) PMID:16602821; (TS23, RNA in situ) PMID:16602821
- Commd9: (TS28, knock-in reporter) PMID:24194600
- Comt (catechol-O-methyltransferase): (TS28, knock-in reporter) PMID:24194600; (TS23, RNA in situ) PMID:16602821; 4 more
- Copb2: (TS28, RNA in situ) PMID:15226823
- Copg1: (TS22, RNA in situ) PMID:14681479
- Cops2: (TS22, RNA in situ) PMID:14681479
- Cops5: (TS27, RNA in situ) PMID:16033648; (TS28, RNA in situ) PMID:15183309
- Cops7b: (TS28, RNA in situ) PMID:16602821; (TS23, RNA in situ) PMID:16602821
- Coq10a: (TS28, RNA in situ) PMID:15226823
- Coq2: (TS28, knock-in reporter) PMID:24194600
- Coro1a: (TS28, RNA in situ) PMID:24270184
- Coro1b: (TS28, RNA in situ) PMID:24270184
- Coro1c: (TS28, RNA in situ) PMID:24270184; (TS28, immunohistochemistry) PMID:15813925; 1 more
- Coro2a: (TS28, RNA in situ) PMID:24270184
- Coro2b: (TS28, RNA in situ) PMID:24270184
- Coro7: (TS28, immunohistochemistry) PMID:15327992; (TS28, RNA in situ) PMID:24270184
- Cort: (TS23, RNA in situ) PMID:16602821; (TS28, RNA in situ) PMID:16602821
- Cox10: (TS22, RNA in situ) PMID:14681479
- Cox4i1 (cytochrome c oxidase subunit 4I1): (TS28, RT-PCR)
- Cox4i2: (TS22, RNA in situ) PMID:14681479
- Cox5a: (TS22, RNA in situ) PMID:14681479
- Cox5b: (TS22, RNA in situ) PMID:14681479
- Cox5b-ps: (TS22, RNA in situ) PMID:14681479
- Cox6b1: (TS22, RNA in situ) PMID:14681479
- Cox6b2: (TS22, RNA in situ) PMID:14681479
- Cox6c (cytochrome c oxidase subunit 6C): (TS22, RNA in situ) PMID:14681479
- Cox7a2l (cytochrome c oxidase subunit 7A2 like): (TS22, RNA in situ) PMID:14681479
- Cox7c: (TS28, knock-in reporter) PMID:24194600; (TS22, RNA in situ) PMID:14681479
- Coxfa4: (TS22, RNA in situ) PMID:14681479
- Coxfa4l2: (TS22, RNA in situ) PMID:14681479
- Cp: (TS28, RT-PCR); (TS28, knock-in reporter) PMID:24194600; 2 more
- Cpa6: (TS28, RNA in situ) PMID:15950771; (TS28, RT-PCR) PMID:15950771
- Cpd (carboxypeptidase D): (TS22, RNA in situ) PMID:14681479; (TS28, RT-PCR) PMID:41026541
- Cpe: (TS23, RNA in situ) PMID:16602821; (TS22, RNA in situ) PMID:14681479; 3 more
- Cpeb1: (TS27, RNA in situ) PMID:16033648
- Cpeb4: (TS26, knock-in reporter) PMID:27381259; (TS27, RNA in situ) PMID:16033648
- Cplx1: (TS28, RNA in situ) PMID:16602821; (TS23, RNA in situ) PMID:16602821
- Cplx2: (TS28, RNA in situ) PMID:15226823; (TS28, immunohistochemistry) PMID:7635198
- Cpne5: (TS22, immunohistochemistry) PMID:18614158
- Cpne6: (TS28, RNA in situ) PMID:9645480
- Cpsf1: (TS27, RNA in situ) PMID:16033648
- Cpsf4l: (TS28, RNA in situ) PMID:16602821; (TS23, RNA in situ) PMID:16602821
- Cpsf6: (TS28, RNA in situ) PMID:15226823
- Cpsf7: (TS27, RNA in situ) PMID:16033648; (TS28, RNA in situ) PMID:15226823
- Cpt1a: (TS22, RNA in situ) PMID:14681479
- Cpt1c: (TS28, RNA in situ) PMID:16602821; (TS23, RNA in situ) PMID:16602821; 1 more
- Cpt2 (carnitine palmitoyltransferase 2): (TS28, RNA in situ) PMID:16602821; (TS22, RNA in situ) PMID:14681479; 1 more
- Cpxm1: (TS22, RNA in situ) PMID:14681479
- Cpz: (TS22, RNA in situ) PMID:14681479
- Cr1l: (TS28, knock-in reporter) PMID:24194600; (TS28, RT-PCR)
- Crabp1: (TS28, RNA in situ) PMID:15226823; (TS22, RNA in situ) PMID:14681479
- Cracd: (TS27, RNA in situ) PMID:31234534
- Crat: (TS22, RNA in situ) PMID:14681479
- Crb3: (TS23, RNA in situ) PMID:16602821; (TS28, RNA in situ) PMID:16602821
- Crbn: (TS28, RT-PCR) PMID:20131966
- Creb1: (TS28, western) PMID:20519520
- Creb3l1: (TS28, RNA in situ) PMID:10350641; (TS27, RNA in situ) PMID:10350641
- Creb3l4: (TS28, RNA in situ) PMID:16602821; (TS23, RNA in situ) PMID:16602821
- Crebzf: (TS22, RNA in situ) PMID:14681479; (TS23, RNA in situ) PMID:16602821; 1 more
- Creld2: (TS28, knock-in reporter) PMID:24194600
- Crh: (TS28, RNA in situ) PMID:16602821; (TS28, RNA in situ) PMID:29786085; 1 more
- Crhr1: (TS28, RNA in situ) PMID:29786085
- Crhr2: (TS23, RNA in situ) PMID:16602821; (TS28, RT-PCR) PMID:15514029; 1 more
- Crim1: (TS28, RNA in situ) PMID:16602821; (TS23, RNA in situ) PMID:16602821
- Crip2: (TS28, immunohistochemistry) PMID:21601656
- Cript: (TS28, knock-in reporter) PMID:24194600
- Crk: (TS28, RNA in situ) PMID:16602821; (TS23, RNA in situ) PMID:16602821
- Crkl (Crk like proto-oncogene, adaptor protein): (TS28, RNA in situ) PMID:16602821; (TS28, RT-PCR) PMID:14614146; 1 more
- Crls1: (TS22, RNA in situ) PMID:14681479
- Crmp1: (TS23, RNA in situ) PMID:16919471
- Crnkl1: (TS27, RNA in situ) PMID:16033648
- Crot: (TS28, RNA in situ) PMID:28335007
- Crtac1: (TS23, RNA in situ) PMID:21817055
- Crtc2: (TS22, RNA in situ) PMID:14681479
- Crxos: (TS28, RNA in situ) PMID:16602821; (TS23, RNA in situ) PMID:16602821
- Cry1: (TS28, western) PMID:41501308
- Cry2: (TS22, RNA in situ) PMID:14681479
- Cryab: (TS28, RNA in situ) PMID:16602821; (TS23, RNA in situ) PMID:16602821
- Crygb: (TS28, RNA in situ) PMID:16602821; (TS23, RNA in situ) PMID:16602821
- Cryge: (TS23, RNA in situ) PMID:16602821; (TS28, RNA in situ) PMID:16602821
- Crym (crystallin, mu): (TS24, RNA in situ) PMID:15142957; (TS28, knock-in reporter) PMID:24194600
- Cryzl1: (TS22, RNA in situ) PMID:14681479
- Cs: (TS22, RNA in situ) PMID:14681479
- Csad (cysteine sulfinic acid decarboxylase): (TS27, RNA in situ) PMID:16033648
- Csf1: (TS28, RT-PCR) PMID:20504948
- Csf1r: (TS23, RNA in situ) PMID:16602821; (TS28, RNA in situ) PMID:16602821
- Csgalnact1: (TS22, RNA in situ) PMID:14681479
- Csk: (TS28, knock-in reporter) PMID:24194600
- Csl: (TS22, RNA in situ) PMID:14681479
- Csmd3 (CUB and Sushi multiple domains 3): (TS28, RNA in situ) PMID:21862448
- Csn3: (TS23, RNA in situ) PMID:16602821; (TS28, RNA in situ) PMID:16602821
- Csnk1d: (TS23, RNA in situ) PMID:16602821; (TS23, RNA in situ) PMID:21267068; 1 more
- Csnk1e (casein kinase 1, epsilon): (TS28, RNA in situ) PMID:16602821; (TS23, RNA in situ) PMID:16602821; 1 more
- Csnk1g1: (TS23, RNA in situ) PMID:16602821; (TS28, RNA in situ) PMID:16602821
- Csnk1g3: (TS23, RNA in situ) PMID:16602821; (TS28, RNA in situ) PMID:16602821
- Csnk2a1: (TS23, RNA in situ) PMID:16602821; (TS23, RNA in situ) PMID:21267068; 4 more
- Csnk2a2: (TS22, RNA in situ) PMID:14681479; (TS23, RNA in situ) PMID:21267068
- Csnk2b: (TS23, RNA in situ) PMID:21267068
- Cspg5: (TS23, RNA in situ) PMID:16602821; (TS28, RNA in situ) PMID:16602821
- Csrnp3 (cysteine-serine-rich nuclear protein 3): (TS28, RT-PCR) PMID:17433858; (TS28, RNA in situ) PMID:17433858
- Csrp1: (TS22, RNA in situ) PMID:14681479
- Csrp2: (TS23, RNA in situ) PMID:21267068
- Cst3: (TS23, RNA in situ) PMID:16602821; (TS28, RNA in situ) PMID:24154525; 1 more
- Cstb: (TS22, RNA in situ) PMID:14681479
- Ctcf: (TS26, immunohistochemistry) PMID:38951485; (TS28, RT-PCR)
- Ctdsp1: (TS28, knock-in reporter) PMID:24194600
- Ctdspl2: (TS28, knock-in reporter) PMID:24194600
- Cth: (TS22, RNA in situ) PMID:14681479
- Ctnna1: (TS22, RNA in situ) PMID:14681479
- Ctnna2: (TS22, RNA in situ) PMID:14681479
- Ctnnb1: (TS28, RNA in situ) PMID:15226823; (TS28, western) PMID:31909712; 3 more
- Ctnnbip1: (TS28, knock-in reporter) PMID:24194600; (TS23, RNA in situ) PMID:21267068
- Ctnnd1: (TS28, RNA in situ) PMID:16602821; (TS23, RNA in situ) PMID:16602821
- Ctnnd2 (catenin delta 2): (TS27, RNA in situ) PMID:9342840; (TS28, immunohistochemistry) PMID:10753311; 1 more
- Ctps1: (TS22, RNA in situ) PMID:14681479
- Ctps2: (TS22, RNA in situ) PMID:14681479
- Ctsc (cathepsin C): (TS28, RNA in situ) PMID:16602821; (TS23, RNA in situ) PMID:16602821
- Ctsd: (TS28, RNA in situ) PMID:16602821; (TS23, RNA in situ) PMID:16602821
- Ctsh (cathepsin H): (TS28, knock-in reporter) PMID:24194600
- Ctsk: (TS23, RNA in situ) PMID:16602821; (TS28, RNA in situ) PMID:16602821
- Ctsl: (TS23, RNA in situ) PMID:16602821; (TS28, RNA in situ) PMID:16602821
- Ctso: (TS28, knock-in reporter) PMID:24194600
- Cttn: (TS28, knock-in reporter) PMID:24194600
- Cttnbp2: (TS28, immunohistochemistry) PMID:22262902
- Cul4a: (TS28, knock-in reporter) PMID:24194600
- Cul5: (TS26, knock-in reporter) PMID:30269386; (TS27, knock-in reporter) PMID:30269386; 3 more
- Cux1: (TS28, RNA in situ) PMID:16602821; (TS23, RNA in situ) PMID:16602821; 1 more
- Cx3cl1: (TS23, RNA in situ) PMID:16602821; (TS28, RNA in situ) PMID:16602821
- Cx3cr1: (TS28, knock-in reporter) PMID:36280666
- Cxadr: (TS27, RNA in situ) PMID:10814828
- Cxcl1: (TS23, RNA in situ) PMID:16602821; (TS28, RNA in situ) PMID:16602821
- Cxcl12 (C-X-C motif chemokine ligand 12): (TS23, RNA in situ) PMID:16602821; (TS23, RNA in situ) PMID:24101523; 5 more
- Cxcl13: (TS23, RNA in situ) PMID:16602821; (TS28, RNA in situ) PMID:16602821
- Cxcl15: (TS23, RNA in situ) PMID:16602821; (TS28, RNA in situ) PMID:16602821
- Cxcl5: (TS23, RNA in situ) PMID:16602821; (TS28, RNA in situ) PMID:16602821
- Cxcl9 (C-X-C motif chemokine ligand 9): (TS23, RNA in situ) PMID:16602821; (TS28, RNA in situ) PMID:16602821
- Cxcr4: (TS28, RNA in situ) PMID:16602821; (TS26, immunohistochemistry) PMID:24101523; 5 more
- Cxcr5: (TS28, RNA in situ) PMID:16602821; (TS23, RNA in situ) PMID:16602821
- Cxcr6: (TS28, RNA in situ) PMID:16602821; (TS23, RNA in situ) PMID:16602821
- Cxxc1: (TS23, RNA in situ) PMID:16602821; (TS28, RNA in situ) PMID:16602821
- Cxxc4: (TS23, RNA in situ) PMID:21267068
- Cyb5d1: (TS28, knock-in reporter) PMID:24194600
- Cyb5d2: (TS28, knock-in reporter) PMID:24194600
- Cyb5r3 (cytochrome b5 reductase 3): (TS28, knock-in reporter) PMID:24194600
- Cybb: (TS28, RT-PCR)
- Cybrd1: (TS23, RNA in situ) PMID:16602821; (TS28, RNA in situ) PMID:16602821; 1 more
- Cyfip1: (TS24, RNA in situ) PMID:9756361; (TS26, RNA in situ) PMID:20029941; 3 more
- Cyfip2: (TS28, RNA in situ) PMID:16602821; (TS26, western) PMID:38981622; 1 more
- Cyp11a1: (TS26, immunohistochemistry) PMID:14576192
- Cyp17a1: (TS26, immunohistochemistry) PMID:7588260
- Cyp19a1: (TS25, RT-PCR) PMID:10867819; (TS28, RNA in situ) PMID:16602821; 3 more
- Cyp26b1: (TS22, RNA in situ) PMID:14681479; (TS22, RNA in situ) PMID:11744378
- Cyp27a1: (TS23, RNA in situ) PMID:16602821; (TS28, RNA in situ) PMID:16602821
- Cyp2u1: (TS28, knock-in reporter) PMID:24194600
- Cyp39a1 (cytochrome P450, family 39, subfamily a, polypeptide 1): (TS22, RNA in situ) PMID:14681479
- Cyp46a1: (TS24, western) PMID:18241055
- Cyp4f13: (TS22, RNA in situ) PMID:14681479
- Cyp4f14 (cytochrome P450, family 4, subfamily f, polypeptide 14): (TS22, RNA in situ) PMID:14681479
- Cyp4v3: (TS23, RNA in situ) PMID:16602821; (TS28, RNA in situ) PMID:16602821
- Cyp51: (TS22, RNA in situ) PMID:14681479
- Cyp7b1: (TS28, RT-PCR); (TS28, knock-in reporter) PMID:24194600; 1 more
- Cysltr1: (TS23, RNA in situ) PMID:16602821; (TS28, RNA in situ) PMID:16602821
- D16Ertd472e: (TS22, RNA in situ) PMID:14681479
- D630045J12Rik: (TS28, RNA in situ) PMID:16602821; (TS23, RNA in situ) PMID:16602821
- Daam1 (dishevelled associated activator of morphogenesis 1): (TS28, knock-in reporter) PMID:24194600; (TS23, RNA in situ) PMID:21267068
- Daam2: (TS23, RNA in situ) PMID:21267068; (TS28, knock-in reporter) PMID:24194600
- Dab1: (TS22, RNA in situ) PMID:14681479; (TS28, RNA in situ) PMID:16602821; 1 more
- Dab2: (TS28, RNA in situ) PMID:16602821; (TS23, RNA in situ) PMID:16602821
- Dact1: (TS28, knock-in reporter) PMID:24681206; (TS28, RNA in situ) PMID:16881060; 1 more
- Dact2: (TS28, knock-in reporter) PMID:24194600; (TS28, RNA in situ) PMID:16881060
- Dact3: (TS28, RNA in situ) PMID:16881060
- Dad1 (defender against cell death 1): (TS28, RT-PCR)
- Dag1: (TS28, RT-PCR); (TS28, immunohistochemistry) PMID:15351499
- Dagla: (TS26, immunohistochemistry) PMID:23806960; (TS28, immunohistochemistry) PMID:23806960
- Dap3: (TS28, RNA in situ) PMID:16602821; (TS23, RNA in situ) PMID:16602821
- Dapk1: (TS28, knock-in reporter) PMID:24194600; (TS28, RNA in situ) PMID:16602821; 1 more
- Dars1: (TS22, RNA in situ) PMID:14681479
- Dars2: (TS22, RNA in situ) PMID:14681479
- Dazap1: (TS27, RNA in situ) PMID:16033648; (TS22, RNA in situ) PMID:14681479
- Dazl: (TS27, RNA in situ) PMID:16033648
- Dbh: (TS28, RT-PCR) PMID:26402067
- Dbn1: (TS22, immunohistochemistry) PMID:24814707; (TS28, knock-in reporter) PMID:24194600; 1 more
- Dbnl: (TS23, RNA in situ) PMID:16602821; (TS28, RNA in situ) PMID:16602821
- Dbr1: (TS28, knock-in reporter) PMID:24194600
- Dbt: (TS22, RNA in situ) PMID:14681479
- Dbx1: (TS28, knock-in reporter)
- Dcaf10 (DDB1 and CUL4 associated factor 10): (TS28, knock-in reporter) PMID:24194600
- Dcc: (TS26, RNA in situ) PMID:9441666; (TS24, immunohistochemistry) PMID:11044395; 5 more
- Dchs1: (TS28, RNA in situ) PMID:16059920
- Dchs2: (TS28, RNA in situ) PMID:16059920
- Dck: (TS22, RNA in situ) PMID:14681479
- Dclk1 (doublecortin-like kinase 1): (TS23, RNA in situ) PMID:16602821; (TS25, RNA in situ) PMID:18075264; 7 more
- Dclk2: (TS25, RNA in situ) PMID:18075264; (TS22, RNA in situ) PMID:14681479; 1 more
- Dclre1b: (TS27, RNA in situ) PMID:16033648
- Dcn: (TS28, RNA in situ) PMID:16602821; (TS22, RNA in situ) PMID:14681479
- Dcps: (TS28, knock-in reporter) PMID:24194600
- Dct: (TS22, RNA in situ) PMID:14681479
- Dctd (dCMP deaminase): (TS22, RNA in situ) PMID:14681479
- Dcx: (TS28, northern) PMID:9837748; (TS22, immunohistochemistry) PMID:28674667; 7 more
- Ddah1: (TS28, RNA in situ) PMID:15226823; (TS22, RNA in situ) PMID:14681479
- Ddah2: (TS22, RNA in situ) PMID:14681479
- Ddo: (TS28, RT-PCR) PMID:40913379; (TS28, RNA in situ) PMID:15226823; 2 more
- Ddr1 (discoidin domain receptor family, member 1): (TS23, RNA in situ) PMID:16602821; (TS28, RNA in situ) PMID:16602821
- Ddr2: (TS23, RNA in situ) PMID:16602821; (TS28, RNA in situ) PMID:16602821
- Ddrgk1: (TS28, knock-in reporter) PMID:24194600
- Ddx1: (TS28, knock-in reporter) PMID:24194600
- Ddx17: (TS28, RNA in situ) PMID:16602821; (TS23, RNA in situ) PMID:16602821
- Ddx19a: (TS27, RNA in situ) PMID:16033648
- Ddx39a (DEAD box helicase 39a): (TS28, knock-in reporter) PMID:24194600; (TS27, RNA in situ) PMID:16033648
- Ddx3x: (TS22, RNA in situ) PMID:14681479; (TS28, RT-PCR)
- Ddx41: (TS28, knock-in reporter) PMID:24194600
- Ddx5: (TS22, RNA in situ) PMID:14681479
- Deaf1: (TS27, RNA in situ) PMID:41195579; (TS28, RNA in situ) PMID:41195579
- Dedd: (TS28, RNA in situ) PMID:16602821; (TS23, RNA in situ) PMID:16602821
- Def8: (TS28, RNA in situ) PMID:15226823
- Defb11: (TS23, RNA in situ) PMID:16602821; (TS28, RNA in situ) PMID:16602821
- Degs1: (TS22, RNA in situ) PMID:14681479
- Dennd2b: (TS28, RNA in situ) PMID:19843505
- Dennd2d: (TS28, knock-in reporter) PMID:24194600
- Desi2: (TS28, western) PMID:21553223
- Dgat2: (TS22, RNA in situ) PMID:14681479
- Dgcr2: (TS28, RT-PCR) PMID:14614146; (TS28, RT-PCR); 2 more
- Dgcr6: (TS28, RNA in situ) PMID:16602821; (TS23, RNA in situ) PMID:16602821; 1 more
- Dgcr8 (DGCR8, microprocessor complex subunit): (TS28, RT-PCR) PMID:14614146; (TS28, RNA in situ) PMID:16602821; 1 more
- Dgkb: (TS22, RNA in situ) PMID:14681479; (TS28, RNA in situ) PMID:16602821; 1 more
- Dgkg: (TS28, RNA in situ) PMID:16602821; (TS23, RNA in situ) PMID:16602821; 1 more
- Dgkq: (TS28, RNA in situ) PMID:16602821; (TS23, RNA in situ) PMID:16602821
- Dgkz: (TS22, RNA in situ) PMID:14681479
- Dguok: (TS28, RNA in situ) PMID:16602821; (TS23, RNA in situ) PMID:16602821
- Dhcr24: (TS28, RNA in situ) PMID:16602821; (TS22, RNA in situ) PMID:14681479; 1 more
- Dhfr: (TS22, RNA in situ) PMID:14681479
- Dhh: (TS28, RNA in situ) PMID:16602821; (TS28, RT-PCR); 1 more
- Dhrs3: (TS23, RNA in situ) PMID:16602821; (TS28, RNA in situ) PMID:16602821
- Dhx16: (TS28, knock-in reporter) PMID:24194600
- Dhx29: (TS28, knock-in reporter) PMID:24194600
- Dhx30 (DExH-box helicase 30): (TS28, knock-in reporter) PMID:24194600; (TS27, RNA in situ) PMID:16033648
- Dhx40: (TS28, knock-in reporter) PMID:24194600
- Dhx57: (TS28, RNA in situ) PMID:16602821; (TS23, RNA in situ) PMID:16602821
- Dhx58: (TS23, RNA in situ) PMID:16602821; (TS28, RNA in situ) PMID:16602821
- Dhx9 (DExH-box helicase 9): (TS27, RNA in situ) PMID:16033648
- Diaph1: (TS25, RNA in situ) PMID:24781755; (TS27, RNA in situ) PMID:24781755; 1 more
- Dicer1: (TS28, knock-in reporter) PMID:24194600
- Dio2 (deiodinase, iodothyronine, type II): (TS22, RNA in situ) PMID:14681479
- Dio3: (TS28, northern) PMID:25232934
- Dip2a: (TS22, RNA in situ) PMID:14681479; (TS28, RT-PCR) PMID:31600191; 1 more
- Dip2b (disco interacting protein 2 homolog B): (TS25, western) PMID:32153366; (TS23, western) PMID:32153366; 3 more
- Diras1: (TS23, RNA in situ) PMID:16602821; (TS28, RNA in situ) PMID:16602821
- Disc1 (disrupted in schizophrenia 1): (TS28, immunohistochemistry) PMID:18620078; (TS28, immunohistochemistry) PMID:15381924; 6 more
- Dixdc1: (TS28, RNA in situ) PMID:15857680
- Dkk1: (TS22, RNA in situ) PMID:14681479; (TS23, RNA in situ) PMID:15527894; 1 more
- Dkk3: (TS28, RNA in situ) PMID:10570958; (TS27, RNA in situ) PMID:15527894; 3 more
- Dkk4: (TS22, RNA in situ) PMID:14681479; (TS23, RNA in situ) PMID:21267068
- Dld: (TS22, RNA in situ) PMID:14681479
- Dlg1: (TS28, RNA in situ) PMID:18618587; (TS28, RNA in situ) PMID:16602821; 2 more
- Dlg2: (TS23, RNA in situ) PMID:16602821; (TS28, western) PMID:31712124; 1 more
- Dlg3: (TS28, RNA in situ) PMID:16602821; (TS23, RNA in situ) PMID:16602821
- Dlg4: (TS23, RNA in situ) PMID:16602821; (TS28, RNA in situ) PMID:16602821; 8 more
- Dlgap1: (TS28, immunohistochemistry) PMID:9882498
- Dlk1: (TS22, RNA in situ) PMID:14681479
- Dll1: (TS22, RNA in situ) PMID:14681479; (TS22, RNA in situ) PMID:15084498; 3 more
- Dlst: (TS22, RNA in situ) PMID:14681479
- Dlx1: (TS23, RNA in situ) PMID:16602821; (TS28, RNA in situ) PMID:16602821; 2 more
- Dlx1as: (TS28, RNA in situ) PMID:23415800
- Dlx2: (TS23, immunohistochemistry) PMID:11163262; (TS24, immunohistochemistry) PMID:11163262; 1 more
- Dlx3: (TS22, RNA in situ) PMID:14681479; (TS23, RNA in situ) PMID:16602821; 1 more
- Dlx5: (TS28, RT-PCR) PMID:15362572; (TS23, RNA in situ) PMID:16602821; 2 more
- Dlx6: (TS23, RNA in situ) PMID:16602821; (TS28, RNA in situ) PMID:16602821
- Dmac2l: (TS28, knock-in reporter) PMID:24194600
- Dmap1: (TS28, knock-in reporter) PMID:24194600
- Dmbt1: (TS28, RNA in situ) PMID:16602821; (TS23, RNA in situ) PMID:16602821
- Dmbx1 (diencephalon/mesencephalon homeobox 1): (TS23, RNA in situ) PMID:16602821; (TS28, RNA in situ) PMID:16602821
- Dmd: (TS28, knock-in reporter) PMID:9626497; (TS28, RT-PCR) PMID:38802640
- Dmrt3 (doublesex and mab-3 related transcription factor 3): (TS22, RNA in situ) PMID:14681479; (TS22, RNA in situ) PMID:34321999
- Dmrta2 (doublesex and mab-3 related transcription factor like family A2): (TS22, RNA in situ) PMID:14681479
- Dmtf1 (cyclin D binding myb like transcription factor 1): (TS28, RNA in situ) PMID:16602821; (TS23, RNA in situ) PMID:16602821
- Dmtn: (TS28, RNA in situ) PMID:16602821; (TS23, RNA in situ) PMID:16602821
- Dnaja1 (DnaJ heat shock protein family (Hsp40) member A1): (TS28, knock-in reporter) PMID:24194600
- Dnaja4: (TS28, knock-in reporter) PMID:24194600
- Dnajb1: (TS23, RNA in situ) PMID:16602821; (TS28, RNA in situ) PMID:16602821
- Dnajb12 (DnaJ heat shock protein family (Hsp40) member B12): (TS28, knock-in reporter) PMID:24194600
- Dnajb3: (TS28, knock-in reporter) PMID:24194600
- Dnajb9: (TS22, RNA in situ) PMID:14681479
- Dnajc14: (TS28, knock-in reporter) PMID:24194600
- Dnajc15: (TS28, knock-in reporter) PMID:24194600
- Dnajc16: (TS22, RNA in situ) PMID:14681479; (TS28, knock-in reporter) PMID:24194600
- Dnajc18 (DnaJ heat shock protein family (Hsp40) member C18): (TS28, knock-in reporter) PMID:24194600
- Dnajc2: (TS28, RT-PCR)
- Dnajc28: (TS28, knock-in reporter) PMID:24194600
- Dnajc3: (TS28, RT-PCR)
- Dnajc30: (TS28, knock-in reporter) PMID:24194600
- Dnajc7: (TS28, knock-in reporter) PMID:24194600
- Dnajc9: (TS28, knock-in reporter) PMID:24194600
- Dnal4: (TS28, RNA in situ) PMID:16602821; (TS23, RNA in situ) PMID:16602821
- Dnd1: (TS27, RNA in situ) PMID:16033648
- Dnm2: (TS23, RNA in situ) PMID:16602821; (TS28, RNA in situ) PMID:16602821
- Dnmt1: (TS28, RNA in situ) PMID:16602821; (TS22, RNA in situ) PMID:14681479; 1 more
- Dnmt3a: (TS23, RNA in situ) PMID:16602821; (TS28, RNA in situ) PMID:16602821
- Dnmt3b: (TS22, RNA in situ) PMID:14681479
- Dnmt3l: (TS22, RNA in situ) PMID:14681479
- Dnttip1: (TS28, knock-in reporter) PMID:24194600
- Doc2g: (TS23, RNA in situ) PMID:16602821; (TS28, RNA in situ) PMID:16602821
- Dock10: (TS28, RNA in situ) PMID:16602821; (TS23, RNA in situ) PMID:16602821
- Dock2: (TS23, RNA in situ) PMID:16602821; (TS28, RNA in situ) PMID:16602821
- Dock3: (TS23, RNA in situ) PMID:16602821; (TS28, RNA in situ) PMID:16602821
- Dock7: (TS28, RNA in situ) PMID:16602821; (TS23, RNA in situ) PMID:16602821
- Dock8: (TS28, RNA in situ) PMID:16602821
- Dohh: (TS28, RNA in situ) PMID:15226823
- Dok1: (TS23, RNA in situ) PMID:16602821; (TS28, RNA in situ) PMID:16602821
- Dok4: (TS23, RNA in situ) PMID:16602821; (TS28, RNA in situ) PMID:16602821
- Dok5 (docking protein 5): (TS23, RNA in situ) PMID:16602821; (TS28, RNA in situ) PMID:16602821
- Dpf1: (TS22, RNA in situ) PMID:14681479; (TS23, RNA in situ) PMID:16602821; 2 more
- Dpf2 (double PHD fingers 2): (TS23, RNA in situ) PMID:16602821; (TS22, RNA in situ) PMID:14681479; 1 more
- Dpf3: (TS28, RNA in situ) PMID:16602821; (TS23, RNA in situ) PMID:16602821
- Dpm1: (TS22, RNA in situ) PMID:14681479
- Dpm2: (TS28, knock-in reporter) PMID:24194600
- Dpm3: (TS28, RNA in situ) PMID:15226823
- Dpp9: (TS27, immunohistochemistry) PMID:28887018; (TS27, RNA in situ) PMID:28887018
- Dppa1 (developmental pluripotency associated 1): (TS23, RNA in situ) PMID:16602821; (TS28, RNA in situ) PMID:16602821; 1 more
- Dppa3: (TS23, RNA in situ) PMID:16602821; (TS28, RNA in situ) PMID:16602821
- Dpyd: (TS22, RNA in situ) PMID:14681479
- Dpysl2: (TS28, RNA in situ) PMID:16602821; (TS28, western) PMID:19652227; 3 more
- Dpysl3: (TS28, immunohistochemistry) PMID:22234963; (TS27, immunohistochemistry) PMID:22234963; 3 more
- Dpysl4: (TS22, RNA in situ) PMID:14681479
- Draxin (dorsal inhibitory axon guidance protein): (TS27, knock-in reporter) PMID:19808066; (TS25, knock-in reporter) PMID:19808066; 1 more
- Drc8: (TS28, knock-in reporter) PMID:24194600
- Drd1: (TS23, RNA in situ) PMID:16602821; (TS28, RT-PCR); 1 more
- Drd2: (TS28, RNA in situ) PMID:16602821; (TS23, RNA in situ) PMID:16602821; 1 more
- Drd3: (TS23, RNA in situ) PMID:16602821; (TS28, RNA in situ) PMID:16602821; 1 more
- Drd4: (TS28, RNA in situ) PMID:16602821; (TS23, RNA in situ) PMID:16602821; 1 more
- Drd5 (dopamine receptor D5): (TS23, RNA in situ) PMID:16602821; (TS28, RT-PCR); 1 more
- Drg1: (TS22, RNA in situ) PMID:14681479
- Drosha: (TS28, RNA in situ) PMID:16602821; (TS23, RNA in situ) PMID:16602821
- Drp2: (TS28, RT-PCR)
- Dsc2: (TS28, RT-PCR)
- Dsc3: (TS28, knock-in reporter) PMID:24194600
- Dscam: (TS27, RNA in situ) PMID:9426258; (TS28, RNA in situ) PMID:12051741; 1 more
- Dscaml1: (TS28, RNA in situ) PMID:12051741
- Dse (dermatan sulfate epimerase): (TS28, knock-in reporter) PMID:24194600
- Dst: (TS28, knock-in reporter) PMID:24194600
- Dstn: (TS28, western) PMID:17875668
- Dstyk: (TS28, RNA in situ) PMID:17123648
- Dtd1: (TS22, RNA in situ) PMID:14681479
- Dtna (dystrobrevin alpha): (TS28, RNA in situ) PMID:16602821; (TS23, RNA in situ) PMID:16602821
- Dtnbp1: (TS27, western) PMID:19546860; (TS28, western) PMID:19546860; 3 more
- Dtx1: (TS22, RNA in situ) PMID:17953485; (TS22, RNA in situ) PMID:14681479
- Dtx4: (TS23, RNA in situ) PMID:16602821; (TS28, RNA in situ) PMID:16602821; 1 more
- Dtymk: (TS22, RNA in situ) PMID:14681479
- Dubr: (TS27, RT-PCR) PMID:36417851
- Dus2: (TS27, RNA in situ) PMID:16033648
- Dusp1: (TS23, RNA in situ) PMID:16602821; (TS28, RNA in situ) PMID:16602821; 1 more
- Dusp10: (TS22, RNA in situ) PMID:14681479
- Dusp11: (TS23, RNA in situ) PMID:16602821; (TS28, RNA in situ) PMID:16602821
- Dusp12: (TS23, RNA in situ) PMID:16602821; (TS28, RNA in situ) PMID:16602821
- Dusp14: (TS28, RNA in situ) PMID:16602821; (TS23, RNA in situ) PMID:16602821; 1 more
- Dusp16: (TS28, RNA in situ) PMID:16602821; (TS23, RNA in situ) PMID:16602821; 1 more
- Dusp18: (TS28, RNA in situ) PMID:16602821; (TS23, RNA in situ) PMID:16602821
- Dusp2: (TS28, RNA in situ) PMID:16602821; (TS23, RNA in situ) PMID:16602821
- Dusp3: (TS23, RNA in situ) PMID:16602821; (TS28, RNA in situ) PMID:16602821
- Dusp6: (TS23, RNA in situ) PMID:16602821; (TS28, RNA in situ) PMID:16602821
- Dusp7 (dual specificity phosphatase 7): (TS22, RNA in situ) PMID:14681479
- Dusp8: (TS28, RNA in situ) PMID:15226823; (TS28, RNA in situ) PMID:16602821; 1 more
- Dusp9: (TS22, RNA in situ) PMID:14681479
- Dut: (TS28, RNA in situ) PMID:16602821; (TS23, RNA in situ) PMID:16602821
- Dvl1: (TS23, RNA in situ) PMID:16602821; (TS23, RNA in situ) PMID:21267068; 2 more
- Dvl2: (TS28, RT-PCR); (TS28, RNA in situ) PMID:15226823; 2 more
- Dvl3: (TS28, RT-PCR); (TS23, RNA in situ) PMID:21267068; 2 more
- Dync1i1: (TS28, RT-PCR) PMID:20657784
- Dync1i2: (TS28, RT-PCR) PMID:20657784
- Dynll1: (TS28, RNA in situ) PMID:16602821; (TS23, RNA in situ) PMID:16602821
- Dynlrb1: (TS28, RNA in situ) PMID:16602821; (TS23, RNA in situ) PMID:16602821
- Dynlt1b: (TS28, RNA in situ) PMID:15226823
- Dyrk1a (dual-specificity tyrosine phosphorylation regulated kinase 1a): (TS23, RNA in situ) PMID:16602821; (TS28, RNA in situ) PMID:16602821; 1 more
- Dyrk2: (TS28, RNA in situ) PMID:15226823
- E2f3: (TS22, RNA in situ) PMID:14681479
- E2f4: (TS28, RNA in situ) PMID:16602821; (TS22, RNA in situ) PMID:14681479; 1 more
- E2f6: (TS28, RT-PCR) PMID:14614146; (TS22, RNA in situ) PMID:14681479
- E2f8 (E2F transcription factor 8): (TS23, RNA in situ) PMID:16602821; (TS28, RNA in situ) PMID:16602821
- E4f1: (TS22, RNA in situ) PMID:14681479
- Eaf1: (TS28, knock-in reporter) PMID:24194600
- Ebag9: (TS28, RNA in situ) PMID:16602821; (TS23, RNA in situ) PMID:16602821
- Ebf1: (TS22, RNA in situ) PMID:9389446
- Ebf2: (TS23, RNA in situ) PMID:16602821; (TS28, RNA in situ) PMID:16602821; 1 more
- Ebf3: (TS22, RNA in situ) PMID:9389446; (TS23, RNA in situ) PMID:22421355
- Ece1: (TS28, RNA in situ) PMID:15226823
- Ecel1: (TS23, RNA in situ) PMID:16602821; (TS28, RNA in situ) PMID:16602821
- Echs1: (TS22, RNA in situ) PMID:14681479
- Eci2: (TS22, RNA in situ) PMID:14681479
- Edc3: (TS28, RNA in situ) PMID:15226823
- Edf1: (TS23, RNA in situ) PMID:16602821; (TS28, RNA in situ) PMID:16602821
- Edn1: (TS28, RT-PCR)
- Ednra: (TS28, knock-in reporter) PMID:24194600
- Ednrb: (TS28, RNA in situ) PMID:16602821; (TS23, RNA in situ) PMID:16602821
- Eed: (TS23, RNA in situ) PMID:16602821; (TS28, RNA in situ) PMID:16602821
- Eef1a1: (TS23, RNA in situ) PMID:16602821; (TS28, RNA in situ) PMID:16602821; 1 more
- Eef1a2: (TS28, RT-PCR); (TS28, RNA in situ) PMID:16602821; 1 more
- Eef1akmt2: (TS28, knock-in reporter) PMID:24194600
- Eef1b2: (TS28, RNA in situ) PMID:16602821; (TS23, RNA in situ) PMID:16602821
- Eef1e1: (TS23, RNA in situ) PMID:16602821; (TS28, RNA in situ) PMID:16602821
- Efcab14: (TS28, knock-in reporter) PMID:24194600; (TS28, RNA in situ) PMID:15226823
- Efhc1: (TS28, RT-PCR) PMID:20015616; (TS28, immunohistochemistry) PMID:20015616
- Efhd2: (TS26, western) PMID:25133820; (TS28, western) PMID:25133820
- Efna1: (TS23, RNA in situ) PMID:16602821; (TS22, RNA in situ) PMID:14681479; 1 more
- Efna2: (TS22, RNA in situ) PMID:14681479; (TS28, RNA in situ) PMID:16602821; 1 more
- Efna3: (TS23, RNA in situ) PMID:16602821; (TS28, RNA in situ) PMID:16602821; 1 more
- Efna4: (TS28, RNA in situ) PMID:16602821; (TS23, RNA in situ) PMID:16602821
- Efna5: (TS24, immunohistochemistry) PMID:20738842; (TS22, RNA in situ) PMID:14681479; 3 more
- Efnb1: (TS23, RNA in situ) PMID:16602821; (TS28, RNA in situ) PMID:16602821; 1 more
- Efnb2: (TS28, RNA in situ) PMID:16602821; (TS23, RNA in situ) PMID:16602821
- Efnb3: (TS23, RNA in situ) PMID:16602821; (TS28, RNA in situ) PMID:16602821; 3 more
- Efs: (TS28, RT-PCR)
- Egf: (TS28, RT-PCR)
- Egfr: (TS23, RNA in situ) PMID:16602821; (TS28, RNA in situ) PMID:16602821
- Egln1: (TS25, RT-PCR) PMID:26972007; (TS28, RNA in situ) PMID:26972007; 1 more
- Egln2: (TS28, RNA in situ) PMID:26972007; (TS25, RT-PCR) PMID:26972007
- Egr1: (TS28, RNA in situ) PMID:15226823; (TS28, RNA in situ) PMID:16602821; 1 more
- Ehf: (TS23, RNA in situ) PMID:16602821; (TS28, RNA in situ) PMID:16602821
- Ehhadh: (TS22, RNA in situ) PMID:14681479; (TS28, RNA in situ) PMID:16602821; 1 more
- Ehmt2 (euchromatic histone lysine N-methyltransferase 2): (TS22, RNA in situ) PMID:14681479
- Ei24: (TS28, RT-PCR)
- Eif1ad (eukaryotic translation initiation factor 1A domain containing): (TS28, knock-in reporter) PMID:24194600
- Eif1b: (TS28, knock-in reporter) PMID:24194600
- Eif2ak2: (TS27, RNA in situ) PMID:16033648

Structure: hippocampus
Identifier: EMAPA:32845
Parent terms: part of telencephalon; part of hippocampal formation
Child terms with annotated genes: hippocampus marginal layer (8); hippocampus ventricular layer (30); hippocampus region (623); fimbria hippocampus (45); hippocampus layer (362); hippocampus alveus (4)
